# TG(18:1(9Z)/22:6(4Z,7Z,10Z,13Z,16Z,19Z)/22:4(7Z,10Z,13Z,16Z))

Organism: Homo sapiens
Source: Harmonizome dataset HMDB Metabolites of Enzymes
Set type: metabolite
Association: protein-metabolite associations by manual literature curation
Measurement: association by literature curation

Genes (34):
- APOA4 (apolipoprotein A4)
- MOGAT2 (monoacylglycerol O-acyltransferase 2)
- PNPLA4 (patatin like domain 4, phospholipase and triacylglycerol lipase)
- CPT1B (carnitine palmitoyltransferase 1B)
- APOA1 (apolipoprotein A1)
- P4HB (prolyl 4-hydroxylase subunit beta)
- APOA5 (apolipoprotein A5)
- PNLIPRP1 (pancreatic lipase related protein 1)
- DGAT1 (diacylglycerol O-acyltransferase 1)
- PNPLA3 (patatin like domain 3, 1-acylglycerol-3-phosphate O-acyltransferase)
- MTTP (microsomal triglyceride transfer protein)
- LIPF (lipase F, gastric type)
- CES1 (carboxylesterase 1)
- LPL (lipoprotein lipase)
- CD36 (CD36 molecule (CD36 blood group))
- LIPG (lipase G, endothelial type)
- DGAT2 (diacylglycerol O-acyltransferase 2)
- APOE (apolipoprotein E)
- CEL (carboxyl ester lipase)
- LIPA (lipase A, lysosomal acid type)
- CPT2 (carnitine palmitoyltransferase 2)
- MOGAT1 (monoacylglycerol O-acyltransferase 1)
- PNLIP (pancreatic lipase)
- LIPE (lipase E, hormone sensitive type)
- LIPC (lipase C, hepatic type)
- MOGAT3 (monoacylglycerol O-acyltransferase 3)
- APOC3 (apolipoprotein C3)
- PLB1 (phospholipase B1)
- MGLL (monoglyceride lipase)
- APOB (apolipoprotein B)
- SLC27A1 (solute carrier family 27 member 1)
- CPT1A (carnitine palmitoyltransferase 1A)
- CETP (cholesteryl ester transfer protein)
- PNLIPRP2 (pancreatic lipase related protein 2 (gene/pseudogene))

Link: http://www.hmdb.ca/metabolites/HMDB50272
